# suberin biosynthetic process

Organism: Arabidopsis thaliana
Source: Gene Ontology annotations
Aspect: biological process
Evidence codes: IBA biological aspect of ancestor; IEP expression pattern; IGI genetic interaction; IMP mutant phenotype

The chemical reactions and pathways resulting in the formation of suberin monomers and suberin polyesters. Suberin monomers are derived from fatty acids and trans-cinnamic acids. The monomers are then cross-linked with glycerols.

Genes annotated directly (20):
- FAR5 (fatty acid reductase 5): acts upstream of or within, IMP PMID:20571114 | involved in, IBA
- ESB1 (Disease resistance-responsive (dirigent-like protein) family protein): acts upstream of or within, IMP PMID:19461889
- ABCG2 (ABC-2 type transporter family protein): acts upstream of or within, IGI with ABCG20, ABCG6 PMID:25217507
- CER9 (RING/U-box superfamily protein): acts upstream of or within, IMP PMID:22635115
- MYB92 (myb domain protein 92): acts upstream of or within, IMP PMID:32246506
- FAR1: acts upstream of or within, IMP PMID:20571114 | involved in, IBA
- RWP1 (HXXXD-type acyl-transferase family protein): acts upstream of or within, IMP PMID:19759341; IMP PMID:19846769
- KCS2 (3-ketoacyl-CoA synthase 2): acts upstream of or within, IMP PMID:18786002
- CYP86A1 (cytochrome P450, family 86, subfamily A, polypeptide 1): acts upstream of or within, IMP PMID:17991776
- FAR8 (fatty acid reductase 8): involved in, IBA
- FAR4 (fatty acid reductase 4): acts upstream of or within, IMP PMID:20571114 | involved in, IBA
- ABCG6 (ABC-2 type transporter family protein): acts upstream of or within, IGI with ABCG2, ABCG20 PMID:25217507
- BDG1 (alpha/beta-Hydrolases superfamily protein): involved in, IMP PMID:26990896
- CYP86B1 (cytochrome P450, family 86, subfamily B, polypeptide 1): acts upstream of or within, IMP PMID:19525321
- ABCG20 (ABC-2 type transporter family protein): acts upstream of or within, IGI with ABCG2, ABCG6 PMID:25217507
- GPAT5 (glycerol-3-phosphate acyltransferase 5): acts upstream of or within, IMP PMID:17259262
- ABCG11 (white-brown complex-like protein): involved in, IMP PMID:20035035
- MYB39 (myb domain protein 39): acts upstream of or within, IMP PMID:32027440
- FAR7 (fatty acid reductase 7): involved in, IBA
- BGAL8 (beta-galactosidase 8): involved in, IEP PMID:39793584

Identifier: GO:0010345
Parent terms: is a phenylpropanoid biosynthetic process
